Disease: nephrocalcinosis
Species: Homo sapiens
Database: Rat Genome Database disease ontology annotations
Description: A condition characterized by calcification of the renal tissue itself. It is usually seen in distal RENAL TUBULAR ACIDOSIS with calcium deposition in the DISTAL KIDNEY TUBULES and the surrounding interstitium. Nephrocalcinosis causes RENAL INSUFFICIENCY.
Identifier: DOID:12679
Synonyms: kidney disorder involving deposition of calcium and oxalate or phosphate in the renal tubules; nephrocalcinoses
Parent terms: is a calcinosis; is a kidney disease
Child terms with annotated genes: amelogenesis imperfecta type 1G (1); SHORT syndrome (1); low molecular weight proteinuria with hypercalciuric nephrocalcinosis (1); midface hypoplasia, hearing impairment, elliptocytosis, and nephrocalcinosis (1)
Evidence codes: EXP inferred from experiment; IAGP association of genotype and phenotype; ISO sequence orthology; ISS sequence or structural similarity

Genes annotated directly (35):
- HOGA1 (4-hydroxy-2-oxoglutarate aldolase 1): IAGP from ClinVar PMID:21896830
- PHEX (phosphate regulating endopeptidase X-linked): EXP from CTD PMID:9430241
- ACTA2 (actin alpha 2, smooth muscle): IAGP from ClinVar PMID:15138499
- CYP24A1 (cytochrome P450 family 24 subfamily A member 1): IAGP from ClinVar PMID:21675912
- PKD1 (polycystin 1, transient receptor potential channel interacting): IAGP from ClinVar PMID:22508176; IAGP from ClinVar PMID:25741868
- NEUROG3 (neurogenin 3): IAGP from ClinVar PMID:25741868
- SLC4A1 (solute carrier family 4 member 1 (Diego blood group)): IAGP from ClinVar PMID:11934690; IAGP from ClinVar PMID:25741868
- FBN1 (fibrillin 1): IAGP from ClinVar PMID:25741868
- CLCN5 (Cl-/H+ antiporter 5): IAGP from ClinVar; IAGP from ClinVar PMID:25741868
- KCNJ1 (potassium inwardly rectifying channel subfamily J member 1): IAGP from ClinVar PMID:10611379
- SLC26A1 (solute carrier family 26 member 1): EXP from CTD PMID:20160351
- PTH (parathyroid hormone): ISO PMID:23344571
- CLDN19 (claudin 19): IAGP from ClinVar PMID:25741868
- POMC (proopiomelanocortin): EXP from CTD PMID:3017235
- SALL1 (spalt like transcription factor 1): IAGP from ClinVar PMID:28492532
- SLC34A3 (solute carrier family 34 member 3): IAGP from ClinVar; IAGP from ClinVar PMID:16199547; IAGP from ClinVar PMID:24176905
- SLC3A1 (solute carrier family 3 member 1): IAGP from ClinVar PMID:18947684
- KCNQ4 (potassium voltage-gated channel subfamily Q member 4): IAGP from ClinVar PMID:25741868
- ADNP (activity dependent neuroprotector homeobox): IAGP from ClinVar PMID:25741868
- SLC12A1 (solute carrier family 12 member 1): IAGP from ClinVar PMID:17998760; IAGP from ClinVar PMID:19096086; IAGP from ClinVar PMID:25741868
- INSR (insulin receptor): IAGP from ClinVar PMID:25741868
- ATP1A3 (ATPase Na+/K+ transporting subunit alpha 3): IAGP from ClinVar PMID:14499619
- KLHL7 (kelch like family member 7): IAGP from ClinVar PMID:25741868
- AMMECR1 (AMMECR nuclear protein 1): IAGP from ClinVar PMID:25741868
- CLDN16 (claudin 16): IAGP from ClinVar PMID:25741868
- MPV17 (mitochondrial inner membrane protein MPV17): IAGP from ClinVar PMID:23714749
- BRD4 (bromodomain containing 4): ISS from MouseDO
- TRMU (tRNA mitochondrial 2-thiouridylase): IAGP from ClinVar PMID:19732863
- SPOP (speckle type BTB/POZ protein): IAGP from ClinVar PMID:25741868
- POLG2 (DNA polymerase gamma 2, accessory subunit): ISS from MouseDO
- OCRL (OCRL inositol polyphosphate-5-phosphatase): IAGP from ClinVar PMID:21031565
- NSD2 (nuclear receptor binding SET domain protein 2): IAGP from ClinVar PMID:23823660
- AGXT (alanine--glyoxylate aminotransferase): IAGP from ClinVar PMID:10541294; IAGP from ClinVar PMID:10960483; IAGP from ClinVar PMID:28893421
- SLC34A1 (solute carrier family 34 member 1): IAGP from ClinVar PMID:16199547; IAGP from ClinVar PMID:16688119; IAGP from ClinVar PMID:17576681; 2 more
- ATP6V0A4 (ATPase H+ transporting V0 subunit a4): IAGP from ClinVar PMID:12414817; IAGP from ClinVar PMID:25741868

Genes annotated directly: IAGP from ClinVar (4):
- CACNA1D (calcium voltage-gated channel subunit alpha1 D)
- KMT2A (lysine methyltransferase 2A)
- NEXMIF (neurite extension and migration factor)
- TBCE (tubulin folding cofactor E)

Further genes annotated to more specific terms (2):
- FAM20A (FAM20A golgi associated secretory pathway pseudokinase)
- PIK3R1 (phosphoinositide-3-kinase regulatory subunit 1)
